microRNA set: retinal pigment epithelium development
Species: Mus musculus
Database: miEAA, miRPathDB GO Biological process mature

microRNAs (12):
- mmu-miR-135a-5p
- mmu-miR-135b-5p
- mmu-miR-23a-3p
- mmu-miR-23b-3p
- mmu-miR-34a-5p
- mmu-miR-34c-5p
- mmu-miR-449a-5p
- mmu-miR-449b
- mmu-miR-449c-5p
- mmu-miR-511-5p
- mmu-miR-532-5p
- mmu-miR-582-5p
